Organism: Homo sapiens
Source: Harmonizome dataset GeneRIF Biological Term Annotations
Set type: biological term
Association: gene-biological term associations from literature-supported statements describing functions of genes
Measurement: association by literature curation

Genes (9):
AICDA CTNNB1 CTNNBL1 NRF1 STAT5A STAT5B TBL1X TBL1XR1 TP53

Gene set: targetgene
